# regulation of mitotic centrosome separation

Organism: Homo sapiens
Source: Harmonizome dataset GO Biological Process Annotations 2023
Set type: biological process
Association: gene-biological process associations from curated gene annotations
Measurement: association by literature curation

Any process that modulates the frequency, rate or extent of the separation of duplicated centrosome components at the beginning of mitosis. (Gene Ontology, GO_0046602)

Genes (9):
KIF25, CHEK1, NSFL1C, MAP9, RANBP1, NEK2, UBXN2B, CEP85, KIF11

Link: http://amigo.geneontology.org/amigo/term/GO_0046602
